Compounds and their targets, Probes & Drugs
Organism: Homo sapiens
Each line gives the genes, then the name.

BTK (cellular pActivity 5.36) -> PS-RC-3
BTK (cellular pActivity 5.58) -> PD141029
BTK (cellular pActivity 5.74); FLT3 (cellular pActivity 7.32) -> PD134357
BTK (cellular pActivity 5.81); CRBN (cellular pActivity 4.8) -> PD142827
BTK (cellular pActivity 5.85); CRBN (cellular pActivity 5.12) -> PD142829
BTK (cellular pActivity 5.88); CRBN (cellular pActivity 5.06) -> PD142823
BTK (cellular pActivity 6.03); JAK3 (cellular pActivity 7.08); ITK (covalent; biochemical pActivity 8.44; cellular pActivity 8.44) -> PD170030
BTK (cellular pActivity 6.13) -> BCPyr
BTK (cellular pActivity 6.31); CRBN (cellular pActivity 5.28) -> PD142825
BTK (cellular pActivity 6.38) -> PD141027
BTK (cellular pActivity 6.43) -> SJF638
BTK (cellular pActivity 6.58); FLT3 (cellular pActivity 7.77) -> PD134364
BTK (cellular pActivity 6.66); BIRC2 (cellular pActivity 8.15) -> BC5P
BTK (cellular pActivity 6.7); BLK (cellular pActivity 8.07) -> BLK-IN-2
BTK (cellular pActivity 6.73) -> PD141035
BTK (cellular pActivity 6.78) -> RNC-1-CN-DiMe
BTK (cellular pActivity 6.79) -> SJF678
BTK (cellular pActivity 6.8) -> PD142839
BTK (cellular pActivity 6.97) -> PD142835
BTK (cellular pActivity 6.97) -> PD173246
BTK (cellular pActivity 6.99) -> PD142837
BTK (cellular pActivity 7.0) -> PD215775
BTK (cellular pActivity 7.05) -> MT-541
BTK (cellular pActivity 7.09) -> MT-540
BTK (cellular pActivity 7.11) -> PD173242
BTK (cellular pActivity 7.11) -> PD173244
BTK (cellular pActivity 7.13) -> PD173250
BTK (cellular pActivity 7.14); BLK (cellular pActivity 6.66) -> PD141033
BTK (cellular pActivity 7.17) -> MT-781
BTK (cellular pActivity 7.17) -> PD173240
BTK (cellular pActivity 7.19) -> IRC-1-DiMe
BTK (cellular pActivity 7.29); CRBN (cellular pActivity 7.29) -> PD215546
BTK (cellular pActivity 7.34); CRBN (cellular pActivity 7.34) -> PD215552
BTK (cellular pActivity 7.36) -> GBD-9
BTK (cellular pActivity 7.46) -> PD173256
BTK (cellular pActivity 7.46) -> PD173260
BTK (cellular pActivity 7.47) -> PD173248
BTK (cellular pActivity 7.5) -> PTD1
BTK (cellular pActivity 7.54); CRBN (cellular pActivity 7.54) -> L18I
BTK (cellular pActivity 7.55) -> PD173252
